# UACC-62

Organism: Homo sapiens
Source: Enrichr library DepMap CRISPR GeneDependency CellLines 2023
Set type: genes whose CRISPR knockout reduces the fitness of a cancer cell line
Resource: https://depmap.org/

Genes (357):
ABHD11, ACD, ACSL3, ADNP, ADRM1, ADSS2, AGAP2, AHR, AIP, ANKRD11, ANKRD52, ANKRD54, ANKRD65, APEX2, ARF6, ARID4B, ARMC5, ARPC2, ARPP19, ASB3, ATP23, ATP5MC1, ATP5PO, BAMBI, BARD1,
BAZ1B, BBLN, BLTP2, BRAF, BRCA1, BRD1, BRD2, BTAF1, C17orf58, C1D, C22orf23, C3orf38, CAD, CAMLG, CAND1, CCDC12, CCDC137, CCDC6, CCDC74A, CCND3, CCNE1, CDC42SE1, CDK6, CEP131, CEP55,
CERS2, CHD1, CIP2A, CLCC1, CNBP, CNOT2, CNOT9, COASY, COG2, COG4, COG6, COG7, COMMD6, COP1, COX6C, COXFA4, CPAMD8, CRYGD, CSH2, CTAGE9, CTDNEP1, CUL2, CXXC1, CYB5B, CYC1,
DCAF15, DDN, DHODH, DICER1, DIDO1, DLST, DNAJA1, DNAJC21, DPY19L2, DPY30, DRG1, DROSHA, DSCC1, DUXA, EEF1AKMT3, EGLN1, EHMT2, EIF3L, EIF4E2, ELAVL1, ELOA, EMC2, EMC4, EP300, EPC2,
EPOP, FAAP20, FANCM, FBLIM1, FERMT2, FKBP1A, FPGS, FRG2C, GATAD2A, GCN1, GET1, GJA3, GNB2, GOLGA6D, GOLGA8R, GOT2, GPAT2, GZMH, H2AC25, HAP1, HAPLN2, HAPSTR1, HCFC1R1, HEATR3, HIF1AN,
HJV, HNRNPA1, HNRNPA2B1, HUS1, ICE2, IGLON5, ILK, INHBE, IPPK, ITGB1, JAZF1, JMJD6, KAT7, KATNB1, KCNA10, KEAP1, KHSRP, KIAA1143, KIF2C, KIFBP, KLF16, KPNA2, KRT33A, LCMT1, LENG8,
LEO1, LGALS9B, LIF, LIMD2, LLPH, LMOD3, LRRC37A2, LRRC37A3, LSM12, LST1, LYSMD1, MAPK1, MAPKAP1, MARCHF6, MBTD1, MDM2, MEAF6, MED15, MED19, MED24, MED7, MEIOC, MGAT1, MICALL1, MLX,
MRPL50, MRPL58, MZT2A, NAA30, NAA35, NAA38, NAF1, NASP, NCKAP1, NEDD9, NFATC2, NFATC2IP, NFKBIE, NIPBL, NME2, NMNAT1, NONO, NSUN5, NUDT16L1, ODR4, OR1E2, OR4K1, OR4N2, OR6C6, OR8A1,
OTUD5, PALB2, PARN, PAXIP1, PBX2, PDCD5, PDCD6IP, PDCL, PDCL3, PDS5A, PGM3, PIK3CB, PIK3R4, PMVK, PNISR, POGZ, POLQ, PPM1D, PPM1G, PPME1, PPP2R2A, PPP6C, PRAMEF18, PRDM10, PRPF39,
PRUNE1, PSPC1, PSTK, PTBP1, PTK2, PTMS, PTPN1, PTTG1, PXN, PYM1, RAB7A, RAPGEF1, RBM10, RBMS1, RBSN, RCC1L, RFK, RGL4, RICTOR, RIMBP3, RMI2, RND1, RNF40, RPRD1B, RRAD,
RRP36, SAP130, SBNO2, SCG5, SCNM1, SERINC4, SETD1B, SETDB1, SFR1, SFTA2, SH3BP1, SINHCAF, SLC35A2, SLC38A2, SLC39A1, SLC39A10, SLC3A2, SLC4A7, SMARCD1, SMCHD1, SMPD4, SNAP29, SNX17, SOWAHC, SOX10,
SOX5, SOX9, SPACDR, SPAG5, SREK1, SSBP3, STAG2, STAMBP, SUZ12, TACC3, TADA2A, TAF1D, TAF3, TAF4, TAF5L, TAF6L, TBC1D10A, TFAP2C, TFAP4, TFG, THAP5, THRAP3, TIPRL, TLCD1, TLN1,
TM9SF4, TMEM41B, TMF1, TMSB10, TMX1, TNS3, TRIM45, TRIOBP, TRMT6, TSC2, TSC22D2, TSPYL5, TWF1, TYRO3, UBA5, UBAP2L, UBE2Q1, UBE2V1, UBE2Z, UBIAD1, UBR5, UFL1, UFM1, UFSP2, UGCG,
UGP2, UMPS, UNC50, UQCR11, UQCRB, UQCRQ, USP18, UXS1, VCF2, VCL, VEZF1, VPS36, VPS45, WAC, WAPL, WDR26, WDR44, WDR48, WWTR1, YPEL1, YPEL3, YTHDF2, YWHAG, ZBTB39, ZC3H7A,
ZEB2, ZFX, ZMIZ1, ZMYND8, ZNF468, ZNF593, ZNF699
